Set: edema
Species: Mus musculus (genes given as human orthologs)
Database: Harmonizome dataset MPO Gene-Phenotype Associations
Description: An abnormal accumulation of fluid beneath the skin, or in one or more cavities of the body. (Human Phenotype Ontology, HP_0000969)
Link: http://www.informatics.jax.org/searches/Phat.cgi?id=MP:0001785
Set type: phenotype
Association: gene-phenotype associations from phenotyping studies of knockout mice
Measurement: association by various assays depending on phenotype

Genes (347):
ABCA5, ABI1, ACVR1, ADAM17, ADAM19, ADAMTS6, ADGRG6, ADIPOQ, ADM, AGO2, AHR, AIP, ANGPT2, AQP4, ARF6, ARID2, ATE1, ATMIN, ATP11A, ATP2A2, AURKB, B9D2, BAG3, BAG6, BCR,
BIRC6, BLOC1S6, BPNT1, BTAF1, C2CD3, CACNA1S, CALCRL, CAV1, CBFB, CBX1, CC2D2A, CCBE1, CCDC134, CCM2, CD14, CD151, CDH2, CFL1, CFLAR, CHD2, CHD7, CHRD, CHTOP, CIRSR, CITED2,
CLEC1B, CLU, CNOT9, COP1, CRIM1, CRK, CSNK2A1, CTSA, CXADR, CXCR4, CYFIP2, DBNL, DISP1, DLL4, DNAH11, DNM1L, DNMT3L, DOCK1, DOT1L, DPH1, DSG4, DUSP1, DYNC2LI1, E2F3, ECE1,
EFNB1, EGFL7, EHD1, ENG, ENPP2, EP300, EPCAM, EPHA3, EPO, EPOR, ERF, EZR, F2R, FASLG, FBXL5, FBXW7, FCGR2B, FES, FGF8, FH, FKBP1A, FKRP, FLG, FLNA, FLRT2,
FLT4, FLVCR1, FOXC1, FOXC2, FOXF2, FOXH1, FOXM1, FOXP1, FUZ, GALC, GATA2, GATA4, GBE1, GFI1B, GJA1, GJB2, GLDC, GLI2, GLI3, GLRB, GNAS, GRB2, GRK2, HAND2, HAS2,
HEY2, HHAT, HHEX, HIRA, HLX, HMOX1, HOXA13, HOXB4, HPGDS, IFT172, IFT38, IFT54, IFT57, IGF1R, IGF2R, IGHMBP2, IL17RA, INPP5D, INTU, ITGAV, ITGB4, JARID2, JMJD6, JUN, KAT6A,
KDM6A, KIAA0586, KIF3A, KIF7, KIFAP3, KIFBP, KMT2A, KMT2B, KMT5B, KRAS, LHX2, LIX1L, LPAR4, LTB4R, LTB4R2, LZTR1, MAN2C1, MAP3K4, MAP3K7, MAPK7, MARCHF5, MB, MECOM, MED31, MEGF8,
MIA3, MIB1, MKS1, MME, MORF4L1, MRTFA, MRTFB, MSI1, MT-CO1, MTFMT, MYCN, MYL7, MYOG, MYSM1, NACA, NCOR1, NEK8, NEU1, NF1, NFAT5, NFATC1, NFATC3, NFKBIZ, NGF, NGFR,
NKX2-5, NLRP6, NODAL, NOG, NOS3, NOTCH2, NPHS1, NPR1, NPRL3, NR5A2, NT5E, NTF3, NUMB, NUP133, OED, OPA1, OSR1, PAK1IP1, PAM, PARD3, PARVA, PBX1, PDGFB, PDGFC, PDGFRA,
PDGFRB, PDLIM3, PDPN, PDS5B, PECAM1, PFKL, PHF20, PKD1, PKD1L1, PKD2, PKNOX1, PKP2, PLA2G3, PLVAP, PLXNB2, PNN, PNPLA2, PODXL, POR, PPP1R13B, PRDM6, PRDX6, PROX1, PSEN1, PTGDR2,
PTGDS, PTGER3, PTGER4, PTGES, PTGES2, PTGS2, PTK2, PTPN11, PTPN14, PTPN6, PTPRB, RAD23B, RAD51D, RAMP2, RAPGEF1, RASA3, RASIP1, RB1, RB1CC1, RDH10, RELB, REV3L, RICTOR, RIPK1, RIPK4,
RNF7, RUNX1, RXRA, RYR1, S1PR1, SC5D, SETD2, SHARPIN, SHOX2, SIRT1, SLC1A2, SLC40A1, SLC4A11, SLC4A4, SLC8A1, SMAD5, SMAD7, SMO, SOS1, SOX18, SOX2, SOX4, SOX7, SPTBN1, SRGAP3,
SRSF10, SSR1, SSTR4, SYK, SYMPK, TAB1, TAL1, TBK1, TBX1, TBX2, TBX20, TBX3, TBX4, TBX5, TBXA2R, TBXT, TCEA1, TCF7L1, TCF7L2, TDG, TFRC, TGFB1, TIE1, TIMP3, TLL1,
TLR4, TNS2, TP73, TRAF6, TSC1, TTN, TULP3, UBE4B, USP1, USP3, VEGFA, VEGFC, WASF2, WDR35, WNK1, WT1, XPA, YBX1, ZEB1, ZFAND5, ZFPM1, ZFPM2
